# pH reduction

Organism: Gallus gallus
Source: Gene Ontology annotations
Aspect: biological process
Evidence codes: IEA electronic annotation

Any process that reduces the internal pH of an organism, part of an organism or a cell, corresponding to an increase in hydrogen ion concentration.

Genes annotated directly (1):
- SLC4A3 (solute carrier family 4 member 3): involved in, IEA

Identifier: GO:0045851
Synonyms: acidification
Parent terms: is a regulation of pH
